PMC7523182-Table 2.XLSX-Glucose Metabolism pathways-AKT1 AKT1
Homo sapiens, Enrichr library Rummagene kinases

Study: PMC7523182
Set type: gene sets mined from supplementary tables of open-access papers
Resource: https://rummagene.com/

Genes (15):
MAPK14, CACNB3, GATA4, PKM, ADCY8, HK3, NIM1K, C1QTNF1, BAD, PDIA4, EFNA5, GPLD1, JAGN1, COX11, SLC5A4
